Organism: Homo sapiens
Source: miEAA, GO Annotations indirect mature

microRNAs (102):
hsa-let-7b-5p hsa-miR-100-5p hsa-miR-106a-5p hsa-miR-106b-5p hsa-miR-1197 hsa-miR-1238-5p hsa-miR-127-5p hsa-miR-129-5p hsa-miR-1292-3p hsa-miR-1296-3p hsa-miR-1297 hsa-miR-1305 hsa-miR-130b-5p hsa-miR-140-5p hsa-miR-142-3p hsa-miR-149-5p hsa-miR-150-5p hsa-miR-17-5p hsa-miR-181a-5p hsa-miR-181b-5p hsa-miR-181d-5p hsa-miR-182-5p hsa-miR-192-5p hsa-miR-193b-3p hsa-miR-194-5p
hsa-miR-19a-3p hsa-miR-19b-3p hsa-miR-200b-3p hsa-miR-200c-3p hsa-miR-20a-5p hsa-miR-20b-5p hsa-miR-215-5p hsa-miR-216b-3p hsa-miR-23a-3p hsa-miR-23b-3p hsa-miR-25-3p hsa-miR-26a-5p hsa-miR-26b-5p hsa-miR-296-3p hsa-miR-30a-3p hsa-miR-30c-5p hsa-miR-3173-3p hsa-miR-32-5p hsa-miR-328-5p hsa-miR-338-3p hsa-miR-3622a-5p hsa-miR-3646 hsa-miR-374a-5p hsa-miR-376c-3p hsa-miR-4252
hsa-miR-429 hsa-miR-4423-3p hsa-miR-4428 hsa-miR-4433b-3p hsa-miR-4447 hsa-miR-4465 hsa-miR-4472 hsa-miR-4481 hsa-miR-4530 hsa-miR-4537 hsa-miR-4649-5p hsa-miR-4668-5p hsa-miR-4745-5p hsa-miR-4758-5p hsa-miR-4793-3p hsa-miR-498-5p hsa-miR-508-5p hsa-miR-519a-3p hsa-miR-519b-3p hsa-miR-519c-3p hsa-miR-519d-3p hsa-miR-526b-3p hsa-miR-539-5p hsa-miR-548az-5p hsa-miR-548t-5p
hsa-miR-555 hsa-miR-5582-5p hsa-miR-574-3p hsa-miR-574-5p hsa-miR-595 hsa-miR-603 hsa-miR-615-3p hsa-miR-6729-5p hsa-miR-6755-5p hsa-miR-6795-5p hsa-miR-6818-5p hsa-miR-6835-5p hsa-miR-6841-5p hsa-miR-6867-5p hsa-miR-6885-3p hsa-miR-6885-5p hsa-miR-6887-5p hsa-miR-6891-5p hsa-miR-7109-5p hsa-miR-766-3p hsa-miR-7703 hsa-miR-8064 hsa-miR-8485 hsa-miR-9-5p hsa-miR-92a-3p
hsa-miR-92b-3p hsa-miR-93-5p

microRNA set: lysine N-acetyltransferase activity, acting on acetyl phosphate as donor (GO:0004468)
